Disease: Prehypertension
Species: Rattus norvegicus
Database: Rat Genome Database disease ontology annotations
Description: Blood pressure levels that are between normotension and hypertension. Individuals with prehypertension are at a higher risk for developing cardiovascular diseases. Generally, prehypertension is defined as SYSTOLIC PRESSURE of 131-139 mm Hg and/or DIASTOLIC PRESSURE of 81-89 when the optimal is 120/80 mm Hg. For diabetics and other metabolism diseases the prehypertension is around 110-129/70-79 mm Hg.
Identifier: DOID:9000564
Synonyms: Pre Hypertension; Pre-Hypertensions; Prehypertensions
Parent terms: is a artery disease
Evidence codes: IEP expression pattern; ISO sequence orthology

Genes annotated directly (5):
- F11r (F11 receptor): IEP PMID:17420334
- Nos1 (nitric oxide synthase 1): IEP PMID:23172925
- Rbp4 (retinol binding protein 4): ISO PMID:28639612
- Cat (catalase): susceptibility, IEP PMID:23096233
- Pln (phospholamban): IEP PMID:22252398
